CTCF A549 HG19 (part 2 of 2)
Homo sapiens, ChEA3, ENCODE ChIP-seq library

Content: genes bound by the factor in one ENCODE ChIP-seq experiment

Putative targets, continued:
MROH5, MRPL1, MRPL10, MRPL11, MRPL12, MRPL17, MRPL23, MRPL34, MRPL35, MRPL38, MRPL39, MRPL41, MRPL42, MRPL44, MRPL50, MRPL53, MRPL55, MRPL58, MRPS12, MRPS2, MRPS30, MRPS33, MRPS34, MS4A15, MS4A6E,
MSH3, MSL3, MSN, MST1P2, MSX2, MT1DP, MT1X, MTCH2, MTDH, MTERF1, MTF1, MTFMT, MTFP1, MTFR1, MTFR2, MTG1, MTHFD1, MTHFD1L, MTHFD2, MTHFS, MTIF2, MTIF3, MTMR4, MTMR6, MTMR9,
MTMR9LP, MTNR1A, MTRF1L, MTRNR2L8, MUC1, MUCL1, MUS81, MUTYH, MVP, MYBBP1A, MYBL1, MYC, MYCBPAP, MYCL, MYCN, MYEOV, MYH10, MYH11, MYH7B, MYL12B, MYL6, MYL6B, MYLIP, MYLK4, MYO15B,
MYO18A, MYO19, MYO1B, MYO1D, MYO5A, MYO5B, MYO7A, MYO9A, MYOF, MYOM3, MYPOP, MYSM1, MYZAP, MZT2A, MZT2B, N4BP1, N4BP2, N4BP2L2, NAA15, NAA20, NAA38, NAA50, NAA80, NAAA, NABP2,
NADK2, NAE1, NANOS2, NANP, NANS, NAP1L2, NAPA, NAPB, NBEA, NBL1, NBN, NBPF10, NBPF15, NBPF7P, NBPF9, NCALD, NCAPD2, NCBP2, NCEH1, NCKAP1, NCKIPSD, NCOA3, NCOA4, NCOA5, NCOA7,
NCOR1, NDC1, NDC80, NDE1, NDST2, NDST3, NDUFA5, NDUFA6, NDUFA7, NDUFAB1, NDUFAF4, NDUFB10, NDUFB11, NDUFB3, NDUFB6, NDUFB7, NDUFB9, NDUFS4, NDUFV1, NECAB2, NECAP2, NECTIN1, NECTIN2, NEDD4, NEDD4L,
NEFL, NEK1, NEK5, NEK7, NEK8, NELFA, NEMF, NES, NETO2, NEURL3, NEXMIF, NF1P2, NF2, NFASC, NFE2L1, NFE2L2, NFKB2, NFKBIA, NFKBIB, NFKBIL1, NFS1, NFU1, NGDN, NGFR, NGLY1,
NGRN, NHEJ1, NHERF1, NHLRC1, NHLRC2, NHLRC3, NHS, NHSL2, NHSL3, NIBAN2, NID1, NIP7, NIPA1, NIPA2, NIPAL1, NIPAL2, NIPAL3, NIPAL4, NIPBL, NIPSNAP2, NIPSNAP3B, NIT2, NKAIN3, NKAP, NKAPP1,
NKD2, NKIRAS1, NKRF, NKTR, NKX2-1, NLE1, NLRX1, NMB, NME1, NME1-NME2, NME9, NMNAT1, NMRAL2P, NMT2, NMU, NMUR1, NOAZFP, NOB1, NOC3L, NOG, NOL11, NOL3, NOL7, NOL9, NOLC1,
NOM1, NOMO1, NOMO2, NOMO3, NOP10, NOP2, NOP56, NOSIP, NOTUM, NOVA1, NOXA1, NPAT, NPC1, NPDC1, NPFF, NPPC, NPR1, NPR3, NPY1R, NPY2R, NR0B1, NR1D1, NR2C1, NR2E1, NR2F1-AS1,
NR4A1, NR4A3, NR6A1, NRARP, NRBF2, NRF1, NRG1, NRG2, NRN1L, NRTN, NRXN2, NSFL1C, NSG2, NSL1, NSMCE1, NSMCE4A, NSUN2, NSUN4, NSUN5P1, NSUN5P2, NSUN6, NT5C, NT5DC1, NT5DC3, NTAN1,
NTHL1, NTRK2, NTS, NUCB1, NUDCD1, NUDCD3, NUDT1, NUDT15, NUDT16L1, NUDT17, NUDT22, NUDT3, NUDT4, NUDT4B, NUDT8, NUDT9, NUMB, NUP107, NUP160, NUP205, NUP214, NUP43, NUP62, NUS1, NUSAP1,
NXF1, NXN, NXPH1, NXPH3, NYAP1, OAF, OAS3, OAT, OCIAD2, OCLN, OCRL, ODAD1, ODAD3, ODAD4, OFD1, OGFRL1, OGG1, OGT, OIP5, OLFML2A, OLFML3, OMA1, ONECUT1, OPTN, OR2L13,
OR51E2, OR7E91P, ORC1, ORC2, ORC6, ORMDL1, OS9, OSBPL3, OSBPL6, OSBPL7, OSGEPL1, OTOP2, OTUD3, OTUD4, OTUD7B, OTX1, OVCA2, OXCT2, OXR1, OXTR, P2RX4, P2RY1, P2RY2, P3H4, P4HA1,
P4HA2, P4HA3, P4HTM, PA2G4, PABIR1, PABPC4, PACC1, PACS1, PAFAH2, PAG1, PAIP1, PAIP2, PAIP2B, PAK1, PAK6, PALM3, PAM16, PAN2, PANK2, PAQR4, PAQR9, PARK7, PARL, PARM1, PARP1,
PARP14, PARP2, PARP3, PATZ1, PAWR, PAX5, PAXBP1, PBLD, PCBD2, PCBP2, PCCB, PCDH1, PCDH15, PCDHA1, PCDHA10, PCDHA11, PCDHA12, PCDHA13, PCDHA2, PCDHA3, PCDHA4, PCDHA5, PCDHA6, PCDHA7, PCDHA8,
PCDHAC1, PCDHAC2, PCDHB10, PCDHB11, PCDHB12, PCDHB13, PCDHB14, PCDHB15, PCDHB17P, PCDHB18P, PCDHB2, PCDHB3, PCDHB5, PCDHB6, PCDHB7, PCDHB8, PCDHB9, PCDHGA1, PCDHGA10, PCDHGA11, PCDHGA12, PCDHGA2, PCDHGA3, PCDHGA4, PCDHGA5,
PCDHGA6, PCDHGA7, PCDHGB1, PCDHGB2, PCDHGB3, PCDHGB4, PCDHGB5, PCDHGB6, PCDHGB7, PCDHGC3, PCGEM1, PCGF1, PCGF5, PCGF6, PCID2, PCK2, PCLAF, PCLO, PCM1, PCNA, PCNP, PCNX1, PCOTH, PCP4, PCSK5,
PCSK7, PCTP, PCYOX1, PDCD11, PDCD2L, PDCD6IP, PDCL3, PDE4A, PDE5A, PDGFD, PDGFRA, PDGFRL, PDK2, PDLIM1, PDLIM2, PDLIM5, PDRG1, PDS5A, PDS5B, PDSS2, PDXK, PDZD11, PDZD9, PEAK1, PEBP1,
PEG10, PELI1, PELI2, PELO, PEMT, PERP, PEX1, PEX12, PEX13, PEX5, PEX7, PFDN4, PFKFB2, PFKFB3, PFKM, PGAM1, PGAP3, PGBD2, PGLYRP2, PGS1, PHAX, PHB1, PHC3, PHF14, PHF24,
PHKG1, PHLDA1, PHLDB3, PHLPP1, PHTF2, PIAS1, PIAS2, PIERCE2, PIEZO1, PIF1, PIGB, PIGC, PIGH, PIGL, PIGO, PIGU, PIGW, PIGY, PIH1D1, PIK3AP1, PIK3IP1, PIK3R2, PIKFYVE, PIM2, PIN1,
PINK1, PINX1, PIP5K1C, PIPOX, PIR, PITPNC1, PITPNM1, PITRM1, PKD2L2, PKIG, PKN2, PKN3, PKNOX1, PKNOX2, PKP4, PLAUR, PLCB1, PLCB2, PLCB3, PLCD3, PLCL2, PLCXD2, PLEC, PLEKHA6, PLEKHA7,
PLEKHA8, PLEKHA8P1, PLEKHG2, PLEKHJ1, PLK1, PLK2, PLK3, PLOD3, PLPP3, PLPP6, PLPPR1, PLS1, PLSCR1, PLSCR3, PLXNA2, PLXNB3, PLXNC1, PMEPA1, PMPCB, PMS2P2, PMS2P5, PNKP, PNMT, PNO1, PNPLA4,
PNPLA7, PNPO, PNRC1, PODNL1, POFUT1, POFUT3, POLDIP3, POLE3, POLG2, POLH, POLM, POLQ, POLR1F, POLR2C, POLR2D, POLR2F, POLR2H, POLR2J, POLR2J2, POLR2J3, POLR2J4, POLR2K, POLR3A, POLR3B, POLR3E,
POLR3F, POLR3G, POLR3H, POM121, POM121L2, POMP, POMT2, PON3, POP4, POP7, POPDC1, POU2F1, POU2F2, POU5F2, POU6F1, PPA1, PPA2, PPARD, PPAT, PPFIBP1, PPFIBP2, PPIB, PPIF, PPIL3, PPIL4,
PPIL6, PPIP5K1, PPL, PPM1F, PPM1H, PPM1J, PPM1K, PPME1, PPOX, PPP1CA, PPP1CB, PPP1R12A, PPP1R14A, PPP1R14B, PPP1R21, PPP1R37, PPP1R3B, PPP1R3C, PPP1R3D, PPP1R3E, PPP1R7, PPP1R9A, PPP2CB, PPP2R2A, PPP2R3B,
PPP3CC, PPP4R2, PPP5C, PPP6C, PPP6R2, PPRC1, PRAF2, PRAME, PRCP, PRDM1, PRDM16, PRDM4, PRDM5, PRDM8, PRDM9, PRDX3, PRDX4, PRDX5, PRDX6, PRELID1, PRELID2, PRELID3B, PREP, PREPL, PREX2,
PRICKLE1, PRICKLE2, PRICKLE3, PRICKLE4, PRIM2, PRKAA1, PRKAB1, PRKAB2, PRKAG1, PRKAG2, PRKAR1A, PRKCA, PRKCE, PRKCG, PRKCQ, PRKCSH, PRKD1, PRKDC, PRMT1, PRMT3, PRMT5, PRMT9, PRND, PRNT, PRODH,
PRORSD1P, PROSER1, PRPF18, PRPF38A, PRPF4, PRPF40A, PRPF40B, PRPF6, PRPSAP1, PRR14, PRR16, PRR23B, PRR23C, PRR5, PRRC2C, PRSS12, PRSS21, PRSS27, PRSS30P, PRSS35, PRSS48, PRSS50, PRTFDC1, PRTG, PSAP,
PSAT1, PSCA, PSD3, PSIP1, PSMA3, PSMA3-AS1, PSMA4, PSMA6, PSMB3, PSMB4, PSMB7, PSMC3IP, PSMC4, PSMD1, PSMD11, PSMD13, PSMD3, PSMD5, PSMD6, PSMD8, PSMD9, PSME3, PSMF1, PSMG1, PSMG2,
PSMG3, PSMG3-AS1, PSPC1, PSRC1, PSTK, PTBP2, PTBP3, PTDSS2, PTER, PTGER1, PTGR2, PTGS2, PTH2, PTH2R, PTK2, PTK6, PTMS, PTP4A1, PTP4A2, PTP4A3, PTPN1, PTPN11, PTPN13, PTPN18, PTPN9,
PTPRD, PTPRE, PTPRK, PTPRM, PTPRU, PTRHD1, PTTG1, PTTG1IP, PUF60, PUM2, PURA, PUS7L, PWP1, PWWP2A, PXDC1, PXN, PXT1, PXYLP1, PYGB, PYGO2, PYM1, PYROXD1, QDPR, QPCTL, QRFP,
QRICH1, QSER1, R3HCC1, RAB10, RAB11A, RAB11FIP2, RAB12, RAB13, RAB14, RAB18, RAB1A, RAB20, RAB21, RAB24, RAB27A, RAB2B, RAB32, RAB33B, RAB34, RAB39B, RAB3GAP1, RAB3IP, RAB5A, RAB6A, RAB8A,
RAB9A, RABAC1, RABGGTA, RAC3, RAD1, RAD21-AS1, RAD21L1, RAD51AP2, RAD51B, RAD51D, RAD52, RADIL, RAET1K, RAF1, RAI1, RAI14, RALGAPA1, RALGAPB, RALGDS, RALYL, RAMAC, RAMP1, RAN, RANBP2, RANBP9,
RAP1B, RAP2C, RAPGEF3, RAPGEF6, RAPH1, RARS1, RASA1, RASAL1, RASAL2, RASD1, RASEF, RASGEF1A, RASGEF1C, RASGRF1, RASGRF2, RASGRP1, RASL11B, RASSF6, RAVER2, RAX, RB1, RBBP5, RBBP6, RBFA, RBM10,
RBM15, RBM15B, RBM17, RBM19, RBM22, RBM25, RBM34, RBM45, RBM47, RBM48, RBM4B, RBM8A, RBMS3, RBMX, RBPJ, RBPJL, RCAN2, RCC2, RCHY1, RCOR2, RCOR3, RCVRN, RDH10, RDH11, RDH5,
REEP5, REL, RELT, REPS1, RERE, REREP3, RERG, RETREG2, REV1, REXO1, REXO2, RFC3, RFESD, RFFL, RFK, RFPL2, RGL2, RGMB, RGPD5, RGPD6, RGPD8, RGS10, RGS20, RGS5, RGS6,
RGS7BP, RGS9, RHBDD2, RHCG, RHEBL1, RHOBTB3, RHOC, RHOF, RHOG, RHOQ, RHOT1, RHOT2, RHOV, RIBC2, RIC8A, RIDA, RIF1, RIGI, RILPL1, RIMBP3, RIMBP3B, RIMBP3C, RIMS1, RIN1, RIN2,
RINT1, RIOK2, RIPK4, RIPOR3, RMDN1, RMRP, RNASE8, RND2, RND3, RNF121, RNF123, RNF135, RNF138P1, RNF141, RNF144A, RNF146, RNF150, RNF2, RNF207, RNF214, RNF215, RNF216, RNF216P1, RNF217-AS1, RNF220,
RNF224, RNF39, RNF43, RNF6, RNF7, RNLS, RNPEP, RNPS1, RNU11, RNU4ATAC, ROBO3, ROM1, ROMO1, ROPN1B, ROR1, ROR2, RORA, RP9, RP9P, RPF2, RPGR, RPH3AL, RPIA, RPL10, RPL10A,
RPL10L, RPL11, RPL13AP6, RPL15, RPL18A, RPL22L1, RPL23, RPL23AP82, RPL24, RPL26, RPL26L1, RPL27, RPL3, RPL30, RPL31, RPL32, RPL32P3, RPL36, RPL36A, RPL36A-HNRNPH2, RPL37, RPL38, RPL39L, RPL4, RPL5,
RPL7, RPL7A, RPLP0, RPLP1, RPLP2, RPN2, RPP14, RPP25, RPP30, RPP40, RPPH1, RPRM, RPS14, RPS15, RPS15A, RPS17, RPS19, RPS20, RPS26, RPS28, RPS29, RPS3A, RPS4X, RPS4Y1, RPS6,
RPS6KA6, RPS6KC1, RPS7, RPS9, RPSA, RRAD, RRAGA, RRAGB, RRBP1, RRH, RRM2, RRP1, RRP12, RRP1B, RRP9, RRS1, RSAD1, RSBN1L, RSF1, RSL24D1, RSPH1, RSPH3, RSPH4A, RSPO2, RTL9,
RTN1, RTN4, RTN4R, RUBCN, RUBCNL, RUFY2, RUFY4, RUNX1T1, RUSC1-AS1, RUSC2, RUVBL2, RWDD1, RWDD3, RWDD4, RYBP, RYR2, S100A1, S100A4, S100A5, S1PR3, SAA3P, SAAL1, SACK1D, SACK1H, SAE1,
SAGE1, SAMD11, SAMD15, SAMD4B, SAMD9L, SAMM50, SAP18, SAP25, SAR1B, SARAF, SARS2, SART3, SAT1, SATB2, SAYSD1, SBDS, SBDSP1, SBK2, SCAF11, SCAF8, SCAI, SCAMP1, SCAND1, SCAP, SCARA5,
SCARB1, SCARNA16, SCARNA2, SCARNA20, SCARNA9L, SCD5, SCG2, SCGB1C1, SCGB2A1, SCGB2A2, SCN2A, SCN3A, SCN8A, SCN9A, SCNN1G, SCO1, SCO2, SCRN2, SCRN3, SDC1, SDF2, SDF2L1, SDHA, SDHAP2, SDHAP3,
SDHC, SDK1, SEC14L1, SEC23A, SEC24B, SEC31B, SEC61A2, SEC62, SECISBP2, SECISBP2L, SELENOI, SELENOM, SELENOV, SELL, SEMA3C, SEMA3E, SEMA3F, SEMA3G, SEMA4B, SEMA5B, SEMA6A, SENP1, SENP3, SENP3-EIF4A1, SEPTIN11,
SEPTIN2, SEPTIN7, SEPTIN7P2, SEPTIN7P9, SEPTIN9, SERF2, SERINC1, SERINC3, SERPINB6, SERPINB9, SERPINE2, SERTAD1, SERTAD2, SERTAD3, SETBP1, SETD1A, SETDB1, SETDB2, SF3A2, SF3A3, SFI1, SFMBT1, SFN, SFR1, SFRP4,
SFT2D3, SGCE, SGCZ, SGF29, SGK1, SGO2, SGPL1, SGPP1, SGSM1, SGSM2, SGSM3, SGTA, SH2B3, SH2D4A, SH3BGRL3, SH3BP5L, SH3GL1, SH3GL3, SH3GLB1, SH3GLB2, SH3KBP1, SH3RF1, SH3RF2, SHB, SHBG,
SHC4, SHOX, SHOX2, SHROOM1, SHTN1, SIAH2, SIK1, SIK2, SILC1, SIN3A, SIPA1, SIPA1L3, SIRT1, SIRT2, SIRT4, SIRT5, SIX5, SKA3, SKIC3, SLAIN2, SLC10A3, SLC12A2, SLC12A5, SLC12A6, SLC12A9,
SLC13A2, SLC13A5, SLC14A1, SLC14A2, SLC16A1, SLC16A14, SLC16A9, SLC17A1, SLC19A1, SLC19A2, SLC1A4, SLC1A5, SLC20A1, SLC22A23, SLC24A3, SLC25A1, SLC25A11, SLC25A14, SLC25A15, SLC25A17, SLC25A19, SLC25A22, SLC25A30, SLC25A32, SLC25A36,
SLC25A37, SLC25A38, SLC25A4, SLC25A42, SLC25A44, SLC25A45, SLC25A48, SLC25A5, SLC25A5-AS1, SLC25A51, SLC26A2, SLC26A6, SLC27A2, SLC27A4, SLC29A3, SLC2A4, SLC2A8, SLC30A1, SLC30A4, SLC30A5, SLC31A2, SLC33A1, SLC33A2, SLC35B1, SLC35B2,
SLC35B4, SLC35D3, SLC35E2A, SLC35E2B, SLC35E3, SLC35F3, SLC35G2, SLC36A1, SLC37A2, SLC37A4, SLC38A10, SLC38A11, SLC39A1, SLC39A13, SLC39A14, SLC39A6, SLC39A8, SLC39A9, SLC43A1, SLC43A2, SLC44A3, SLC46A3, SLC48A1, SLC49A4, SLC4A8,
SLC4A9, SLC50A1, SLC52A2, SLC5A10, SLC60A1, SLC60A2, SLC61A1, SLC67A1-AS, SLC6A15, SLC6A17, SLC6A4, SLC6A6, SLC7A10, SLC7A6, SLC8A3, SLC9A1, SLC9A2, SLC9A4, SLC9A5, SLC9A7, SLC9A8, SLC9B1, SLC9C1, SLCO3A1, SLCO4C1,
SLF1, SLFN5, SLIRP, SLIT3, SLITRK6, SLTM, SLX1A, SLX1B, SMAGP, SMARCA5, SMARCC2, SMARCD1, SMARCE1, SMC3, SMCP, SMIM11, SMNDC1, SMPD2, SMPD4, SMPDL3B, SMTNL2, SMYD3, SMYD5, SNAI1, SNAI2,
SNAI3-AS1, SNAPC5, SNAPIN, SNAR-B1, SNAR-B2, SNAR-C1, SNAR-C2, SNAR-C3, SNAR-C4, SNAR-C5, SNAR-D, SNAR-F, SNAR-G1, SNAR-G2, SNAR-H, SNAR-I, SNCB, SNHG1, SNHG11, SNHG15, SNHG20, SNHG4, SNHG7, SNORA13, SNORA17A,
SNORA17B, SNORA28, SNORA4, SNORD100, SNORD104, SNORD111B, SNORD114-21, SNORD115-47, SNORD124, SNORD126, SNORD1C, SNORD31, SNORD32A, SNORD33, SNORD34, SNORD42B, SNORD44, SNORD49A, SNORD50A, SNORD50B, SNORD52, SNORD54, SNORD60, SNORD87, SNRNP27,
SNRNP35, SNRNP40, SNRPB, SNRPB2, SNRPC, SNRPD1, SNRPD2, SNRPE, SNRPF, SNW1, SNX10, SNX13, SNX14, SNX15, SNX16, SNX17, SNX18, SNX19, SNX3, SNX33, SNX7, SOAT1, SOCS1, SOCS2, SOCS3,
SOCS4, SOCS5, SORCS2, SORD, SORL1, SOS1, SOX13, SOX15, SP3, SP4, SPAG1, SPAG17, SPAG9, SPART-AS1, SPAST, SPATA2, SPATA20, SPATA41, SPATA7, SPATS2, SPDYE2, SPDYE6, SPECC1, SPECC1L, SPEF1,
SPEF2, SPEG, SPG11, SPHK2, SPIN1, SPINK2, SPNS1, SPOCD1, SPOCK1, SPP1, SPPL3, SPR, SPRED2, SPRY2, SPRY4, SPRYD4, SPRYD7, SPSB2, SPSB4, SPTB, SPTBN1, SPTLC2, SQOR, SRBD1, SRCIN1,
SRD5A1, SRD5A3, SREBF1, SREBF2, SREK1IP1, SRF, SRGAP1, SRGAP3, SRP19, SRP9, SRRM3, SRRT, SRSF10, SRSF2, SRSF3, SRSF4, SRSF5, SRSF8, SRSF9, SRXN1, SSBP1, SSBP4, SSNA1, SSRP1, ST13,
ST3GAL1, ST3GAL5, ST6GAL2, ST6GALNAC2, ST8SIA6, STAG1, STAG2, STAG3L4, STAM2, STAMBPL1, STARD10, STARD3, STARD7, STAT3, STAT6, STAU2, STEAP1, STEAP1B, STEAP2, STIM1, STIM2, STIP1, STK10, STK17A, STK17B,
STK25, STK26, STK32A, STK38L, STK39, STK4, STOML1, STOX1, STOX2, STRBP, STX11, STX16, STX16-NPEPL1, STX17, STX2, STX3, STX8, STXBP3, STYK1, SUCLG2, SUDS3, SUFU, SUGT1, SUGT1P3, SULF2,
SULT2B1, SUMF2, SUOX, SUPT3H, SUPT6H, SUPT7L, SV2B, SVEP1, SVIL, SVIP, SWAP70, SYAP1, SYBU, SYCE3, SYCP2L, SYDE2, SYMPK, SYN1, SYN3, SYNE2, SYNGR1, SYNJ2, SYNJ2BP, SYNJ2BP-COX16, SYNM,
SYNRG, SYPL1, SYS1, SYS1-DBNDD2, SYT12, SYT17, SYT6, SYT7, SYT9, SYTL2, TAB1, TACR1, TADA1, TADA2B, TAF12, TAF13, TAF15, TAF1A, TAF1B, TAF1C, TAF1D, TAF7, TAFA2, TAFA4, TALDO1,
TAMM41, TANC1, TANGO6, TARBP2, TARS2, TAS1R1, TASOR2, TASP1, TATDN1, TATDN2, TATDN3, TBC1D14, TBC1D15, TBC1D19, TBC1D20, TBC1D21, TBC1D22A, TBC1D24, TBC1D25, TBC1D4, TBC1D9B, TBCA, TBCE, TBL1Y, TBL2,
TBPL1, TBX1, TBX10, TBX21, TBX3, TBX6, TCAF1, TCAF2, TCAM1P, TCAP, TCEA2, TCERG1, TCF12, TCF7L1, TCHP, TCP11L1, TCTN3, TDG, TDP2, TDRD12, TDRD3, TDRD7, TDRKH, TEF, TEFM,
TEKT4, TEN1, TEN1-CDK3, TENT5C, TENT5D, TES, TESC, TEX11, TEX22, TEX261, TFAM, TFAP2C, TFAP4, TFCP2L1, TFE3, TFEB, TFPI2, TGFA, TGFB1, TGFB1I1, TGFB2, TGFB3, TGFBI, TGM2, TGOLN2,
THADA, THAP10, THAP11, THAP2, THAP5, THAP6, THAP8, THBD, THBS1, THBS3, THNSL1, THOC2, THOC5, THRA, THRB, THSD1P1, THSD7A, THUMPD1, TIAM1, TIGD4, TIGD6, TIGD7, TIMCC, TIMM22, TIMM44,
TIMM50, TIMM8B, TIMP2, TINF2, TIPARP, TIPARP-AS1, TIPE2, TIPIN, TIPRL, TK1, TLCD1, TLCD4-RWDD3, TLCD5, TLE3, TLL2, TLN1, TLR1, TLR10, TLR3, TLR5, TLR6, TM2D3, TM4SF1, TM4SF18, TM7SF2,
TM7SF3, TM9SF2, TMBIM1, TMBIM4, TMBIM6, TMC4, TMC5, TMC7, TMCO1, TMCO4, TMCO6, TMED1, TMED3, TMED7, TMED7-TICAM2, TMED8, TMED9, TMEFF2, TMEM105, TMEM106A, TMEM106C, TMEM107, TMEM11, TMEM114, TMEM116,
TMEM131L, TMEM132E, TMEM134, TMEM141, TMEM145, TMEM150A, TMEM150C, TMEM158, TMEM168, TMEM170A, TMEM179B, TMEM18, TMEM184A, TMEM184C, TMEM185B, TMEM192, TMEM201, TMEM205, TMEM208, TMEM214, TMEM215, TMEM219, TMEM221, TMEM223, TMEM238,
TMEM242, TMEM272, TMEM31, TMEM35B, TMEM39A, TMEM41A, TMEM41B, TMEM44, TMEM50A, TMEM50B, TMEM51, TMEM60, TMEM63A, TMEM64, TMEM65, TMEM67, TMEM80, TMEM82, TMEM95, TMEM97, TMOD1, TMOD3, TMOD4, TMPO, TMPPE,
TMSB10, TMSB4X, TMSB4Y, TMT1B, TMTC2, TMTC4, TMX4, TNFAIP3, TNFRSF10A, TNFRSF10D, TNFRSF11A, TNFRSF13C, TNFRSF21, TNFSF12, TNFSF12-TNFSF13, TNIK, TNIP3, TNNT2, TNR, TNS1, TNS2, TNS3, TOM1, TOM1L1, TOMM20L,
TOMM22, TOMM40L, TOMM5, TOMM6, TOMM7, TOMM70, TONSL, TOPORS, TOR1AIP2, TOR2A, TOX4, TP53, TP53BP2, TP53I11, TP53I3, TPD52, TPD52L1, TPD52L2, TPGS1, TPGS2, TPH2, TPM1, TPM4, TPPP3, TPR,
TPRA1, TPST1, TPTE2P1, TPTE2P6, TRA2B, TRAF1, TRAF3IP2, TRAF4, TRAF6, TRAM1, TRAM1L1, TRAM2, TRAPPC2L, TRAPPC3, TRAPPC5, TRAPPC6A, TRERF1, TREX1, TRHDE, TRIAP1, TRIB2, TRIB3, TRIM13, TRIM14, TRIM23,
TRIM3, TRIM37, TRIM44, TRIM45, TRIM46, TRIM47, TRIM5, TRIM59, TRIM65, TRIM8, TRIO, TRIOBP, TRIP10, TRIP11, TRIP4, TRMT11, TRMT112, TRMT2A, TRMT6, TRPC1, TRPC2, TRPC4AP, TRPC7, TRPS1, TRPT1,
TRPV2, TRRAP, TSC2, TSC22D3, TSEN15, TSEN2, TSEN54, TSFM, TSHR, TSLIG3A, TSLIG3C, TSNAX, TSNAX-DISC1, TSNAXIP1, TSPAN12, TSPAN15, TSPAN16, TSPAN17, TSPAN6, TSR1, TSSK6, TTC13, TTC14, TTC19, TTC21B,
TTC31, TTC32, TTC33, TTC39A, TTC39B, TTC5, TTC7B, TTC9B, TTLL1, TTLL12, TTLL4, TTPAL, TTTY9B, TTYH1, TUBA1A, TUBA1C, TUBB2A, TUBBP5, TUBE1, TUBG1, TUBGCP5, TUBGCP6, TUFM, TUG1, TWF1,
TWSG1, TXNDC9, TXNRD1, TYSND1, TYW3, TYW5, U2AF1, U2AF1L4, U2AF2, UACA, UBA2, UBA6, UBA6-DT, UBAC1, UBAP1, UBAP2L, UBB, UBE2D1, UBE2E1, UBE2E3, UBE2G1, UBE2G2, UBE2L6, UBE2N, UBE2O,
UBE2Q1, UBE2Q2P1, UBE2Z, UBE3D, UBE4B, UBFD1, UBL7, UBOX5, UBQLN2, UBQLN4, UBR2, UBR3, UBR7, UBTD2, UBXN2B, UBXN4, UCHL3, UCHL5, UCKL1, UEVLD, UFL1, UGCG, UGP2, UGT1A9, ULBP1,
ULBP3, ULK2, ULK3, ULK4P1, ULK4P2, ULK4P3, UNC13B, UNC50, UNC5B, UNC5C, UNC5CL, UNC79, UNKL, UPK2, UQCR11, UQCRC1, UQCRH, USF1, USF2, USH1G, USO1, USP14, USP15, USP2, USP20,
USP22, USP25, USP38, USP4, USP42, USP43, USP5, USP51, USP53, USP8, USPL1, UTP23, UTP25, UTP3, UTP6, VAMP1, VASP, VAX2, VBP1, VCF1, VCF2, VDR, VEGFA, VESTAR, VEZT,
VGLL2, VGLL3, VIM, VIRMA, VKORC1, VMO1, VN1R2, VPS13B, VPS13C, VPS13D, VPS18, VPS25, VPS33B, VPS35, VPS36, VPS37A, VPS37D, VPS4A, VPS72, VPS8, VRK2, VSIG10, VSTM2A, VSTM2L, VSTM4,
VSX1, VTA1, VTI1A, VTN, VTRNA1-2, VTRNA1-3, VWA2, WASHC4, WBP2, WBP4, WDHD1, WDR19, WDR31, WDR33, WDR35, WDR38, WDR41, WDR55, WDR5B, WDR70, WDR73, WDR75, WDR81, WDR82, WDR89,
WDR91, WFDC10A, WFDC12, WFDC3, WIF1, WIPF2, WNK1, WNT1, WNT7A, WNT9B, WRAP73, WRNIP1, WSB1, WSCD2, WT1, WT1-AS, WWC1, WWC3, WWOX, WWP1, XIAP, XK, XKR5, XKR8, XKR9,
XPNPEP3, XPO1, XPO5, XPR1, XRCC5, XRN2, XTBD1, XXYLT1, XYLB, YAF2, YARS2, YDJC, YJU2, YKT6, YLPM1, YME1L1, YOD1, YTHDC1, YTHDC2, YTHDF1, YTHDF2, YWHAG, ZBBX, ZBED11, ZBED3,
ZBED5, ZBTB11, ZBTB3, ZBTB33, ZBTB34, ZBTB39, ZBTB45, ZBTB7B, ZC2HC1A, ZC3H10, ZC3H12C, ZC3H12D, ZC3H13, ZC3H14, ZC3H6, ZC3H7A, ZC3H7B, ZC4H2, ZCCHC18, ZCCHC3, ZCCHC4, ZCCHC9, ZDHHC1, ZDHHC13, ZDHHC16,
ZDHHC18, ZDHHC5, ZDHHC6, ZDHHC7, ZDHHC8BP, ZEB1, ZEB1-AS1, ZEB2, ZFAND2B, ZFAND4, ZFAND5, ZFAND6, ZFC3H1, ZFP36L1, ZFP62, ZFP64, ZFP91, ZFP91-CNTF, ZFTRAF1, ZFX, ZFY, ZFYVE16, ZFYVE9, ZGPAT, ZKSCAN2,
ZMAT1, ZNF10, ZNF114, ZNF133, ZNF140, ZNF142, ZNF148, ZNF18, ZNF180, ZNF185, ZNF197, ZNF205-AS1, ZNF207, ZNF211, ZNF212, ZNF219, ZNF22, ZNF221, ZNF23, ZNF234, ZNF236, ZNF25, ZNF250, ZNF252P, ZNF256,
ZNF264, ZNF266, ZNF268, ZNF280A, ZNF280B, ZNF280C, ZNF282, ZNF3, ZNF30, ZNF319, ZNF326, ZNF335, ZNF337, ZNF34, ZNF341, ZNF346, ZNF354A, ZNF354B, ZNF384, ZNF385A, ZNF398, ZNF416, ZNF417, ZNF425, ZNF428,
ZNF432, ZNF438, ZNF461, ZNF462, ZNF490, ZNF502, ZNF503, ZNF503-AS2, ZNF511, ZNF517, ZNF518A, ZNF526, ZNF527, ZNF530, ZNF546, ZNF548, ZNF552, ZNF554, ZNF555, ZNF559-ZNF177, ZNF565, ZNF568, ZNF569, ZNF576, ZNF582,
ZNF585A, ZNF589, ZNF593, ZNF594, ZNF605, ZNF607, ZNF611, ZNF616, ZNF620, ZNF621, ZNF638, ZNF639, ZNF670, ZNF670-ZNF695, ZNF674, ZNF691, ZNF692, ZNF696, ZNF697, ZNF7, ZNF70, ZNF706, ZNF746, ZNF75A, ZNF761,
ZNF764, ZNF765, ZNF767P, ZNF770, ZNF772, ZNF777, ZNF778, ZNF783, ZNF785, ZNF786, ZNF789, ZNF79, ZNF8, ZNF804B, ZNF805, ZNF814, ZNF821, ZNF829, ZNF830, ZNF843, ZNF862, ZNF883, ZNHIT1, ZNHIT2, ZNHIT6,
ZNRD2, ZNRF1, ZNRF2, ZNRF2P1, ZPBP, ZRANB2, ZSCAN12, ZSCAN22, ZSCAN25, ZSWIM7, ZW10, ZXDC, ZYX, ZZZ3
